microRNA set: GO0019722 calcium mediated signaling
Species: Homo sapiens
Database: miEAA, miRWalk GO mature

microRNAs (46):
- hsa-miR-1-3p
- hsa-miR-338-3p
- hsa-miR-224-5p
- hsa-miR-335-5p
- hsa-miR-148b-3p
- hsa-miR-19a-3p
- hsa-miR-21-5p
- hsa-miR-17-3p
- hsa-miR-199a-5p
- hsa-let-7f-5p
- hsa-miR-23a-3p
- hsa-let-7a-5p
- hsa-miR-99b-3p
- hsa-miR-203a-3p
- hsa-miR-185-5p
- hsa-miR-124-3p
- hsa-let-7b-5p
- hsa-miR-16-5p
- hsa-miR-10a-5p
- hsa-miR-504-5p
- hsa-miR-192-5p
- hsa-miR-204-5p
- hsa-miR-197-3p
- hsa-miR-802
- hsa-let-7c-5p
- hsa-miR-215-5p
- hsa-miR-128-3p
- hsa-miR-31-5p
- hsa-miR-1256
- hsa-miR-375-3p
- hsa-miR-26b-5p
- hsa-miR-484
- hsa-miR-103a-3p
- hsa-miR-100-5p
- hsa-miR-222-3p
- hsa-miR-221-3p
- hsa-miR-92a-3p
- hsa-miR-150-5p
- hsa-miR-17-5p
- hsa-miR-20a-5p
- hsa-miR-25-3p
- hsa-miR-22-3p
- hsa-miR-155-5p
- hsa-miR-346
- hsa-miR-99a-5p
- hsa-miR-146a-5p
